Organism: Homo sapiens
Source: Probes & Drugs

Targets (4):
- OPCML (opioid binding protein/cell adhesion molecule like): biochemical pActivity 9.84
- OPRD1 (opioid receptor delta 1): agonist
- OPRK1 (opioid receptor kappa 1): agonist
- OPRM1 (opioid receptor mu 1): agonist

Compound: Butyrfentanyl
